regulation of chemokine production
Mus musculus, Gene Ontology annotations

Any process that modulates the frequency, rate, or extent of chemokine production.

Identifier: GO:0032642
Parent terms: is a regulation of cytokine production
Regulates: regulates chemokine production
Child terms with annotated genes: regulation of fractalkine production (1); negative regulation of chemokine production (30); positive regulation of chemokine production (88); regulation of chemokine (C-X-C motif) ligand 9 production (1); regulation of monocyte chemotactic protein-1 production (30); regulation of macrophage inflammatory protein 1 alpha production (7); regulation of chemokine (C-C motif) ligand 4 production (1); regulation of chemokine (C-C motif) ligand 5 production (10); regulation of chemokine (C-C motif) ligand 1 production (1); regulation of IP-10 production (9); regulation of chemokine (C-C motif) ligand 20 production (1); regulation of chemokine (C-X-C motif) ligand 1 production (6); regulation of chemokine (C-X-C motif) ligand 2 production (28)
Aspect: biological process
Evidence codes: IEA electronic annotation; IMP mutant phenotype; ISO sequence orthology

Genes annotated directly (5):
- Ackr1 (atypical chemokine receptor 1): acts upstream of or within, IMP PMID:20643340
- Cxcl5 (C-X-C motif chemokine ligand 5): acts upstream of or within, IMP PMID:20643340
- Mpl (Mpl proto-oncogene, thrombopoietin receptor): acts upstream of or within, IMP PMID:20643340
- Snai2 (snail family zinc finger 2): involved in, IEA; ISO
- Zfpm1 (zinc finger protein, multitype 1): acts upstream of or within, IMP PMID:20643340

Further genes annotated to more specific terms (111):
Adam17 Adcyap1 Adipoq Adora2b Ager AI182371 Aif1 Aire Alox8 Apod App Arg2 C1qtnf3 Camp Card9 Ccl5 Ccn1 Cd24a Cd74 Cd84 Chia1 Chil3 Chil4 Chil5 Chil6
Clec7a Csf1r Defb25 Dhx35 Egr1 Eif2ak2 Elane Epha2 Erbin F2rl1 Ffar2 Ffar3 Foxp1 Gstp1 Gstp2 Gstp3 Havcr2 Hc Hdac1 Hmgb1 Ifng Il17a Il17f Il17ra Il18
Il1b Il1rl1 Il33 Il4 Il4ra Il6 Il6ra Il7 Kcnn4 Klf4 Lbp Lgals9 Lpl Lrp1 Map2k5 Mapk9 Mavs Mbp Mcoln2 Mefv Mif Mrgprb2 Mul1 Myd88 Nod2
Nr1h4 Oas1a Oas1c Oas1d Oas1e Oas1f Oas1h Oas3 P2ry2 Postn Pycard Ripk2 Selenok Sigirr Sirpa Slc37a4 Socs5 Suz12 Syk Tgfb1 Ticam1 Ticam2 Tirap Tlr2 Tlr3
Tlr4 Tlr7 Tlr9 Tnf Tnfsf4 Trem2 Trim32 Trpv4 Tslp Twist1 Wnt5a
